GO term: G protein-coupled opsin signaling pathway
Species: Bos taurus
Database: Gene Ontology annotations
Description: A G protein-coupled receptor signaling pathway that starts with an opsin being activated by a photon, and ending with the light signal being trasmitted through the synapses. The signal can be transmitted via different Galpha subunits types: Go, Gs, Gq, and Gt.
Identifier: GO:0016056
Synonyms: G protein-mediated opsin signaling pathway; rhodopsin mediated phototransduction; rhodopsin mediated signalling pathway; rhodopsin signaling
Parent terms: is a G protein-coupled receptor signaling pathway; is a phototransduction; is a cellular response to light stimulus; part of phototransduction, visible light
Child terms with annotated genes: transducin-mediated opsin signaling pathway (4)
Aspect: biological process
Evidence codes: IDA direct assay

Genes annotated directly (1):
- RHO (rhodopsin): involved in, IDA PMID:22198838

Further genes annotated to more specific terms (3):
- GNAT1 (G protein subunit alpha transducin 1)
- GNAT2 (G protein subunit alpha transducin 2)
- PDE6C (phosphodiesterase 6C)
